Organism: Nakaseomyces glabratus CBS 138
Source: Gene Ontology annotations
Aspect: molecular function
Evidence codes: IEA electronic annotation

Genes annotated directly (3):
- THI3 (branched-chain-2-oxoacid decarboxylase THI3): enables, IEA
- CAGL0C03630g: enables, IEA
- PDC5: enables, IEA

Further genes annotated to more specific terms (7):
- ADE2 (phosphoribosylaminoimidazole carboxylase ADE2)
- CAGL0F00253g
- CAGL0H08371g
- PCK1 (phosphoenolpyruvate carboxykinase PCK1)
- PDC1 (indolepyruvate decarboxylase 1)
- SPE2 (adenosylmethionine decarboxylase SPE2)
- URA3 (orotidine-5'-phosphate decarboxylase)

GO term: carboxy-lyase activity
Catalysis of the nonhydrolytic addition or removal of a carboxyl group to or from a compound.
Identifier: GO:0016831
Synonyms: decarboxylase activity
Parent terms: is a carbon-carbon lyase activity
Child terms with annotated genes: adenosylmethionine decarboxylase activity (1); indole-3-glycerol-phosphate synthase activity (1); orotidine-5'-phosphate decarboxylase activity (1); phosphoenolpyruvate carboxykinase activity (1); phosphoribosylaminoimidazole carboxylase activity (1); pyruvate decarboxylase activity (1); uroporphyrinogen decarboxylase activity (1)
